# MEOX1

Organism: Homo sapiens
Source: Harmonizome dataset JASPAR Predicted Human Transcription Factor Targets 2025
Set type: transcription factor
Association: target gene-transcription factor associations predicted using known transcription factor binding site motifs
Measurement: association by computational motif search

mesenchyme homeobox 1. This gene encodes a member of a subfamily of non-clustered, diverged, antennapedia-like homeobox-containing genes. The encoded protein may play a role in the molecular signaling network regulating somite development. Alternatively spliced transcript variants encoding different isoforms have been described. [provided by RefSeq, Jul 2008] (NCBI Entrez Gene Database, 4222)

Genes (1261):
AKAP17A, H4C15, OPN1MW3, TAAR8, ITGA10, LIPI, OR4K17, H3C7, OR5AR1, DDI2, API5, OR8H2, GRID2, OR2L5, ZFHX4, GLMN, MEF2C, GABRA1, FABP9, OR4E2, COPS2, FGF12, ZMPSTE24, ZFAND2B, PP2D1,
DOT1L, CST8, DUXB, CANT1, DTHD1, EYS, TRIM64, OR4K5, GOLGA8N, DEFB112, DUSP28, TRAFD1, EVI5, TRIM49D2, ZFP37, PCDHA10, LYG2, PMEL, ZNF117, ERV3-1, NPFFR2, OR4Q3, SNRPN, TMEM225B, PCDHB11,
PGC, CELF5, VCX3B, ADGRL2, DEFB108B, DLC1, WDR76, MFAP1, GPR141, OR8U1, ETFRF1, DNAI7, OR10K1, SLC15A5, ETFBKMT, CD200R1, PITRM1, SSU72L6, LRRN3, CERKL, FCER1A, FAM47E-STBD1, CLCN5, KIF2B, VPS72,
ERC2, FAABTP, NME9, PDK4, HTR3E, SMARCAD1, OR4C6, SFTA2, ABCB1, ZNF124, HECA, RBM33-DT, RFPL4AL1, UBA3, CTIF, RRAGB, RBM27, CD163, OR1C1, PRXL2A, SLC26A3, OR10K2, COL14A1, DORIP1, IGSF6,
DSCAM, TRIM40, CYLC2, DMXL1, OR5H6, ERCC1, KLB, SLC25A46, TMEM178A, GOLGA8T, GOLGA8H, GOLGA8J, AGR3, BUB1B-PAK6, GYS2, ERMP1, SPTA1, PRR20E, ZNF519, SRI, RRH, PLXNA4, KNL1, OR4K2, CHGA,
OR4P4, HLA-DQB2, UBN2, OR5T3, OR4K14, P2RY12, PAPOLG, MAGOHB, SLC39A12, H2BC4, OR10R2, MRNIP, DMAC1, PLEKHG7, RNF133, PCDHGB4, NFKBIZ, TIPARP, PPM1A, FPGT-TNNI3K, LRRC69, TGFBR1, TEX50, MMP12, MAGT1,
F13B, ABCA6, CPA4, CNGB3, THAP6, SLC39A13-AS1, MRPL48, SAMD9L, OR5L1, DEFB130A, GNG11, PDE8B, PMF1-BGLAP, ETNK1, OR4F17, NIPSNAP3A, FCRLB, GOLGA1, OR4L1, CHCHD2, DEFB114, CMKLR2, PEX7, GRIA1, ASB14,
ZMAT4, NDNF, LPAR4, IMMP1L, CLDN14, SPRYD4, TNFAIP3, CRISP2, FOXC2, CPNE2, ASB11, GSTA1, ACSS3, SLC9A4, TAAR9, SPRY1, CD200R1L, ZBBX, SLC38A1, FRMPD4, FNDC7, AFF3, FYCO1, NPVF, MFN1,
CR2, CAPN7, MIPEP, CPA5, OR5L2, OR2T11, DEFB130B, OR5I1, ELMOD1, YY2, RAPGEF3, CXXC4, TRAPPC3L, TSPAN19, LRRIQ1, CFHR3, SULT1E1, TRIM6-TRIM34, GMNC, RIPOR1, RFPL4A, CACNG8, TRIP4, PCLAF, PRKG1,
PRKG2, MYH1, TRPS1, ZNF195, OR2A1, ARHGEF26, IMPG1, OR8B3, CYP7A1, CLDN12, SPDYE8, OR10AG1, CLEC17A, GUCY2D, NEUROD1, ANKEF1, CASP4, MIURF, NPIPB11, GABRR2, TMEM176B, AGPAT5, H2AP, GULP1, TPBG,
OMD, MS4A3, ANKUB1, IQCJ, SLC25A16, GFRA1, TRPA1, ABRACL, TMEM218, IL31RA, HEY2, BARHL1, OR7C2, SLC5A12, OR51M1, ARPP21, TRAK2, GRWD1, OSTN, NKAPD1, NKAPL, CLK4, NR3C1, SCYL2, OR52B6,
NUDCD1, ZNF536, GARIN4, L3MBTL1, DNM3, RNASE9, OR1L3, NBPF19, OOSP1, ZNF235, OTOL1, DEFB107B, PNPLA8, ENTHD1, PSMC2, NEO1, OR7A5, OR7C1, SEMA3C, GZMH, PRAMEF26, STEAP2, KCNMB3, PNN, ADAMTS13,
CHD1L, VDAC2, GIMD1, KRTAP4-8, VWA2, WDCP, CTLA4, OR8I2, RARS2, ORC3, CCDC172, ARTN, TMEM126A, PLN, CD9, COL4A6, COL4A5, RPAIN, OR4F15, MSS51, H2AC11, SGMS2, LYRM9, CYLD, ASMT,
BPIFB6, PLEKHA6, OR2A7, TAFA2, CENPF, DYNC2H1, ERMN, OR56B2, NMUR2, MYPN, MSR1, ITFG2, KLHL41, ALMS1, IFNE, OR5AL1, RALGPS2, NEBL, TAS2R9, STATH, FABP2, BPIFC, CRLF2, CD163L1, MACC1,
PI3, PCDHB15, MMP10, OR4N4, RBMXL2, KLRC2, OR52N4, DCTN3, OR10A7, VAPB, HYAL4, ASB15, CWC22, PCDHGB7, OR5D3, VN1R5, ADH7, POSTN, EYA4, OPN5, OR52E5, PRPF38B, OR4N5, CFAP126, CACYBP,
TAS2R3, LEAP2, SOSTDC1, DKK2, SHROOM3, DYTN, LGALS3, NECAP1, CDH19, DEFB113, OR13C5, THEMIS, H2BN1, KIAA1586, MRPL15, COX7A2L, EED, SSU72L3, OR5D18, MYH8, MAPK4, CLDN18, STS, PRODH2, UFM1,
CETN3, TFAP2D, TDO2, CD1E, DDX60L, GCM1, HGD, OR6C3, DAPK1, OR1A2, OR9H1, PRRG4, VPS45, GARIN1B, TASOR2, KRTAP22-2, RPL36, CNTN1, UTS2, AADAC, MMP27, GASK1A, OR7D4, ZNF596, MYH10,
IL12B, ANGPTL1, HSD17B13, PLSCR5, CREBRF, FCRL5, UBXN4, PTPMT1, MDFI, KCTD6, PIAS2, MYRIP, MNAT1, ACSM2A, SLC60A1, PCDHB6, UMPS, HTR3B, MID2, MSTN, LEMD3, ABCA5, TMPRSS4, OR52E4, BTG4,
HOATZ, OR7E24, FKBP7, UBE2E3, COQ10B, SCPPPQ1, AGAP4, LYZL1, SCAF1, SMIM35, PSMA7, BABAM2, ATP10B, NOL6, SLC25A24, BIRC3, ARHGEF7, LIPM, C1QTNF1, OR6N1, SEMA4F, PNKD, CXCL13, EHHADH, SRSF8,
OR5M10, MAGED4, MROH9, COX7A2, RPL38, SULF1, ZNF701, STARD5, SCO1, OR8H3, VANGL2, DLX1, CDKL4, APBB1IP, PTP4A1, MS4A1, MPV17L, SLCO1B3, ASB4, BRINP2, REXO2, IL15, MSRB3, ITGAV, SUGCT,
GSTA2, LUZP2, DBF4B, RGS18, GMNN, GLYATL3, GIMAP2, TBR1, CSNK2A2IP, SMTN, SALL4, OR2AE1, FGL1, MALRD1, AGBL5, OR9K2, TAS2R10, ZNF664, TUT7, METTL2B, LIPK, GALNT17, UNCX, CLPSL1, OR6Y1,
ZRANB1, GJE1, TRPM8, IFNAR1, TTC39C, PAQR3, PPFIBP1, DEFB105B, WFDC10A, ZBED3, GABRG2, SNX12, KCNJ2, CATSPERB, FMO4, STARD3NL, OR2AP1, GPA33, TUSC3, NDUFA8, MAPRE2, CRYAB, NR2F2, RNASE7, RFTN2,
BCS1L, TAS2R39, SLC38A9, CRNKL1, LEKR1, MYCN, RBMX, STRADB, POLR1A, OR5F1, MYH15, POLR1B, LYRM7, ZSCAN30, B3GNT4, GPR87, HRNR, AK5, OR13G1, HESX1, REPIN1, POLM, LCE1F, H4C7, BMPER,
NOX3, RNF222, OR8S1, DUSP12, TMEM63B, VHL, SSU72L5, SPAG6, OR5M11, ITGBL1, SPINK14, CACNA1D, MON1B, TSPAN33, SCARB1, ATP12A, ZNF585A, TPX2, OR2L2, TNPO1, RNF125, OR2M3, ADH6, ICOS, IL22RA2,
GPRC6A, CUBN, UGT1A3, FPR1, ESM1, KRTAP15-1, SMR3A, ACSM4, OR10G8, PAMR1, CREB5, AMTN, CASP1, TBL1X, GRAMD2B, EMB, MPZL3, NAALAD2, HSD17B2, AASDHPPT, HIKESHI, RXFP2, OR5V1, MSX2, KRT23,
KRTAP17-1, TMEM244, VIM, TEK, DLAT, MYOT, MCM3AP, CEACAM21, CLCN3, CCDC152, TRIM22, KRT24, DSPP, PM20D2, ADAM20, OR14J1, GSTA5, OR9I1, PCGF6, APOOL, ERCC6L, PCDHB14, THAP5, NDEL1, C6orf89,
CNTNAP2, GJA8, PTPRQ, FANCC, FAM240A, OR8B8, ARHGAP24, CFAP65, GOLGA8B, SCN3A, DPH6, PGAP1, FFAR4, PROSER1, ADGB, MYOM2, UFL1, PPIG, OR13D1, MYH4, FUBP3, IMPG2, PCDHGB3, SLC13A1, BCAS4,
NUP133, GTPBP1, KRTAP22-1, IL38, SEMA4B, SERPINI2, LRRC70, FRG2C, ZKSCAN3, SLC9A9, ZNF304, SLMAP, CTNNA3, OR9G9, QSER1, CYSLTR1, GLRA2, VMA21, DNASE2B, JHY, OR2T10, NAT9, SLC38A12, GLIS3, MUC15,
CLEC2D, TRPC1, OR52N5, TGFB1I1, TMEM202, IFI16, GHRHR, RNF20, RPS8, PGAP4, SPATA6L, KMT5C, OR10G3, TSPAN6, CCDC192, FOXN3, OR52K1, OR5H15, ACOT1, PYDC2, MGP, THYN1, PRR23D2, SEC61A1, INPP4A,
PMAIP1, ARMCX3, RXFP3, FKBP1B, CAPZA2, CLEC1B, SNRNP48, THSD4, PCDHA4, TRIM39, NNT, CRISP3, FSIP2, NPIPB12, ZNF737, KBTBD11, MYRFL, TDRD15, OR4Q2, KBTBD2, SLC31A2, UBAP1L, GPR183, NOX5, FAM177B,
COX15, FMO3, OR4K13, TMEM144, COMMD4, NPAT, CABS1, MEP1A, ATM, PRSS56, OR2M2, FBN2, TBX5, SERPINB4, ITPRID1, CDC42EP3, POLR3F, KL, KPNA2, SS18L2, HNRNPA1L2, SORBS2, CLEC7A, COLEC10, TMPRSS11D,
PABPC5, PBRM1, DHDH, FKBP14, HTN3, SPC25, LRRC19, PITPNC1, CELA2B, TRIM49C, EVI2B, UBQLNL, WWTR1, MORF4L2, KRTAP6-2, HJV, SPATA31F1, OCLN, PREX2, SUPT20H, PITX2, COL28A1, CFHR4, DISP1, RGS1,
ALG13, EI24, SLCO1B1, ATP11C, GJA10, MRPL19, PCCB, CAMK2B, TNFSF18, SORBS3, QPCT, DSG4, PPP1R12B, DEFB119, CCNJ, GABRG1, CASP10, RBP3, COPS3, PLGLB2, IFNG, TCEANC2, NFAT5, FLG2, CD101,
IDO2, TOR1AIP1, SLITRK4, KRTAP19-5, ACRV1, ABCA10, SERF1A, SERF1B, FANCB, PFKM, OR6K6, MOSPD2, ZC3HAV1, RTRAF, LINC02610, TSLIG3B, OR5T1, OR1B1, EIF4EBP2, EHF, CR1, ZNF267, MSL3B, IFT54, EQTN,
PIK3C2G, GALNT5, KRTAP2-2, PCDH10, OR13A1, FBXO45, DEFB110, OR10A4, FUNDC2, CENPW, GLYAT, HLA-DMB, SMU1, HMSD, EVA1A, EDA, OR8J3, ITM2B, HECTD2, SMIM30, XPOT, SPINT4, SNX7, TECRL, CSRP3,
TARBP2, LRRC37A2, IL18R1, KNSTRN, MRPL54, MAGEB10, OR11H4, RAB11A, HIF1AN, PLPPR5, XTBD1, PCDHGA10, TOGARAM2, PAK4, OR6C6, BTNL2, KRT35, KLF7, ZNF770, CYP4A22, TNFSF15, MGAT4C, MPP2, LMBRD1, OR52B4,
OR6C2, INO80C, ZSCAN5C, TM9SF4, SEH1L, PPP1R3C, KDM3A, TAAR2, LDHB, CXCL10, TLR4, MAP3K19, CHGB, REG3A, LYPLAL1, ARHGAP18, KYAT1, RPS7, HOXA4, RPA3, GORASP2, CISD1, PPIAL4E, AKR1C1, TMEM106B,
PCDHA6, LY6S-AS1, DRC8, RIPK2, DPH2, USP43, BRMS1L, CENPVL1, ITGA2, TMEM106A, AGR2, LIPJ, ATG10, LGALS9C, OR1Q1, IBSP, UBASH3B, OR2G6, FETUB, CTR9, OSTC, ABLIM3, DBR1, ANO3, BMP10,
OR4C15, PRRX1, ZEB2, OR6K3, GP2, TMPRSS15, RSU1, B3GLCT, KRTAP2-3, SLC2A2, SELENOI, GABRR3, SEMA6A, NDST4, CYP2C8, FABP7, VWA5A, STX19, POLG2, INTS6L, ERVV-1, CDC14A, LECT2, STAT2, GPSM2,
PHACTR1, OR8J1, ABCA12, SRBD1, GANC, TGM5, ZNF880, PCDHA7, SLAMF7, OR4N4C, GOLGA8Q, OR2T33, ATG7, IL20RB, SERTM2, ANKRD30B, KRTAP10-11, MARCKS, RRN3, CRB1, SNX10, ABCA4, TRPC5OS, TMEM273, TFAP2B,
SMIM17, GALNT15, TMEM39A, POGLUT1, CRYBG1, CXCL9, OR5D16, TMEM156, DTNA, IMMT, DEPTOR, TRMT11, GCG, SACS, TFEC, TAS2R8, NOSTRIN, ROS1, CLEC9A, SMIM18, SLC38A11, CSAG2, SLC24A4, BAZ1A, ZNF93,
TCIM, MUC13, PPP1R26, KRABD5, CCDC81, FOSB, MYO16, H2BK1, DUXA, NTRK2, EPCIP, PHKA1, BMX, OR8A1, SPAG5, P2RY13, ARHGEF9, CTSS, IL9, SLC11A2, ZPBP, PDYN, ENPP4, RTTN, TAF11L7,
RFPL4B, CHRNA9, OR3A2, OR1R1, CD40LG, BDH1, OR2A14, DAZL, GABPA, ZNF17, FAM174A, TAF11L3, HSD17B12, DSG1, PIK3C3, KLRB1, IRAK3, TMPRSS2, CFAP206, SDC2, BTN3A3, OR51F1, PIH1D2, KRT39, BHMT,
TBCA, ZNF816-ZNF321P, DNAJB4, ZNF816, KRT80, OR14L1, AKAP1, NTPCR, PRAMEF17, RPN2, B3GNT6, NDRG1, PNPLA5, JAK2, OR4C3, ABHD14A, PAGE5, ANKRD44, DRD3, PLA2G12B, TIGAR, BCAT2, EPYC, NCR2, VLDLR,
TARP, MUSK, IST1, COBLL1, OR6M1, OR2J1, NREP, TGM3, OR4C16, TRPC6, FAM47B, OR2J2, HHLA1, RUFY1, SGCA, HABP2, OLAH, DEPDC5, DBH, COL19A1, GPR82, ZNF485, FZD2, OR5B21, PCK1,
GFY, PTH2, ACSM3, ARRDC3, OR6P1, CENPO, PCDHGA2, ALG9, SLC10A5, COQ8A, SZT2, MED8, ZNF728, CCDC91, LAIR1, ZNF543, FAM43B, METAP2, CTSK, EVX2, GABRA5, ZNF624, GUCA2A, KPLCE, LCE3C,
NEDD1, TDRKH, SIX3, NPL, OR10Z1, NPIPB3, NPIPB4, VCL, SGCD, H2BC5, PNLIPRP1, IGSF9, JCAD, PPP1R36, CYP4B1, RHAG, RNF11, SAMD7, MCU, PCDH18, OR8B12, HIGD1B, BRIX1, MARCHF7, DDX56,
FSCB, UBR4, LUM, LDB2, KCNN4, LRRC4C, UVRAG, EAPP, SPACA7, LIMK2, NEU2, BRI3BP, RAB14, PLAC8L1, RAB9B, GALNT1, AMBN, AKR1E2, OR2A42, YPEL5, CFAP91, GSX2, PTPRC, PCDHGA6, PATE2,
GOLGA6L22, VCX, TRIM15, GOLGA6L25, ANXA9, FOSL2, SAA2, DDAH1, XCL2, PBLD, USO1, DNAJC3, NOXRED1, VTI1A, TRIM60, ZG16, OR5H14, DHDDS, LPL, YARS2, METTL13, KIT, TSPYL6, OR8B4, GATM,
AFG2B, TAS2R13, SSX3, MLLT3, FGB, TMEM176A, DSG3, FIP1L1, PHLDB2, NXF2B, SSBP1, TMED6, OR56B1, KRTAP19-6, CRYM, ZCCHC8, MNDA, ARHGAP26, FGGY, OR51I2, DNTT, APH1A, CALCRL, AQP9, SPINK5,
EIF3E, CHEK2, SASH3, SPART, IL2, SLC1A6, OR5AS1, IFI35, FGF13, OR8D2, TNFSF13B

Link: https://ncbi.nlm.nih.gov/gene/4222
